Ankrd29
Mus musculus, miEAA, miRTarBase mature

microRNAs (4):
mmu-miR-1192 mmu-miR-17-5p mmu-miR-3065-5p mmu-miR-495-3p
